Organism: Homo sapiens
Source: Harmonizome dataset DisGeNET Gene-Disease Associations
Set type: disease
Association: gene-disease associations curated from genetic association studies
Measurement: genetic association by data aggregation from genome-wide association and other genetic association studies

Genes (380):
TNFSF11, TGFB1, TGFBR1, CCL21, P2RX1, EPAS1, PTBP1, DLEC1, MFN2, NSD2, TCIRG1, THBD, CAPN1, SETD3, FIG4, COX8A, LONP1, MAP3K7, CAVIN1, MED12, ASRGL1, SBNO1, IDUA, MPO, SOD3,
GRIN2B, PDE5A, HTR2B, SDF4, CTNNB1, NR3C2, TP53, TICAM2, CES1, PLK1, CXCL13, JPH2, PPARG, ACTA2, TRAM1, SCARB2, TPT1, SIRT3, NPPC, VCAM1, CCR5, PIM1, CAPN2, AGTR1, WNT5A,
EIF2AK4, TBPL1, CCL2, NOS3, ATOH8, UTRN, KCNH4, THBS1, HBB, NOX1, ELANE, CYP1B1, HP, GJA1, MCAM, PIGN, CPT2, LIPT1, CPOX, NFE2L2, MTOR, ARHGAP31, HIF1A, EZH2, CASR,
SLC6A4, ACTB, MT-ND4, SIRT1, AGT, COL18A1, IL6R, ACOT7, VHL, EOGT, TMED7-TICAM2, PIGA, PLG, AGER, BGLAP, EDNRA, EPHB2, PMS2, MMP9, ICAM1, PPARGC1A, PTGS2, DUOX2, NES, MMACHC,
PIK3CD, IL6, UBE2A, KRT8, TAGLN, CXCR4, ANGPT1, PTGIS, GJB2, LIFR, FOS, NKX2-1, MT-ND5, CPB2, PTPA, VAC14, SAFB, UCN2, MMP1, ACTG2, IL18, CHPT1, TRPM7, MOK, MIF,
ITPR2, DYNLL1, KCNA5, MAPK3, PLCD4, MME, ADO, DENR, HLA-DRB1, TRPC1, FGFR1, MUC1, NOTCH1, MT-CO2, PRKAA2, CFTR, BSCL2, SPECC1L, STIM2, PRKAB1, CD47, TNFRSF11B, TRPC6, ELAVL1, PAM16,
SELP, HGF, CCN1, MAPK1, RNF213, CCL5, SPHK1, LAMB2, HYDIN, CLCN7, SLC25A24, SFTPA2, ACE2, FLI1, EFNA1, KIRREL1, TMED7, PTEN, CCR6, KDR, SARS2, SRC, BMP10, IKBKG, PDSS1,
ABCA3, SNRPD1, CYP19A1, NFATC2, ATM, IL12B, NOS2, TRPV4, HSP90AA1, JAK2, APRT, IFIH1, PIK3CB, CLIC4, DLC1, GDF11, APLN, METAP2, TMEM70, SUMO1, FOXO1, CYP2B6, MIEF1, FLT4, BANF1,
TBX4, PAH, PVR, FOSL2, SFTPC, TTN, CETN1, STAT1, TNC, DAPK2, NEDD9, ALB, NOX4, LIPA, CHDH, PFKFB3, EGR1, IL2, TNF, RNPC3, TWIST1, PRKCA, BMPR1A, DOCK6, KCNH8,
AGPAT2, RPL5, DUOX1, GDF2, CHST3, KRT18, COLQ, ASIC1, ALMS1, IRF5, MT-ND6, HLA-B, DLL4, SLPI, PDK4, CCR7, MAP3K5, SLC37A4, LEP, ATP5F1A, BRAP, P2RX7, FHL5, MT-CO1, NAMPT,
ABCC8, RUNX2, PPCS, KIAA0319L, LGALS3, HSPG2, GDF15, HDAC6, SMAD4, CRMP1, MCAT, SERPINA3, NFU1, SMAD9, BRD4, ALDH2, COX5A, SORL1, ACTG1, AXIN2, ROCK1, KLF4, PXN, MCU, CHI3L1,
DIPK1A, ACTBL2, BID, ADAMTS8, TIMP1, ADIPOQ, MT-CO3, POSTN, SBNO2, SFTPB, FOXF1, MUC5B, DNM1L, CCN2, THPO, S100A4, EYA3, PHIP, ITSN1, ELK1, TERT, CACNA1D, PIK3CG, KLF5, CYBB,
POTEM, MT-ND1, COL1A2, SMURF1, SMAD3, SERPINA12, POU5F1, EDN1, MFAP1, MLX, DECR1, LEF1, TUG1, NR4A1, PRKAA1, MPL, SETD2, SESN2, KRAS, NOD2, GBA1, CHST13, SLC16A1, SOX17, RACK1,
MCPH1, SPP1, CAV1, COG1, VEGFA, TPH1, LGALS1, ACVRL1, CTSS, RBPJ, HLA-DPA1, SOD2, COL1A1, ADRB2, APLNR, SNX10, ERN1, FOXM1, TYRP1, LAMA2, SELENOP, HMGB1, PIK3CA, MGP, XBP1,
NFIX, PIK3C3, NFATC3, CEACAM1, BMPR2, CPT1A, GATA6, CHEK1, IL10, PPIA, CD40LG, MUC6, FGF7, ENG, ESR1, LRP1, VIP, FLNA, ENTPD1, NOTCH3, PTPN11, TGFBR2, KL, G6PC3, GZMB,
PTGIR, NLRP3, SKIL, KCNK3, IFNB1

Set: Pulmonary Arterial Hypertension
Link: https://www.disgenet.org/browser/0/1/0/C1868851
